Organism: Homo sapiens
Source: Harmonizome dataset GO Molecular Function Annotations 2025
Set type: molecular function
Association: gene-molecular function associations from curated gene annotations
Measurement: association by literature curation

Genes (41):
ASIC1 ASIC2 ASIC3 ASIC4 ASIC5 GPRIN1 HCN1 HCN2 HCN3 HCN4 KCNK1 KCNK3 KCNK9 MCOLN1 MCOLN3 NALCN P2RX7 PKD2L1 PRKD2 SCN10A SCN11A SCN1A SCN2A SCN3A SCN4A
SCN4B SCN5A SCN7A SCN8A SCN9A SCNN1A SCNN1B SCNN1D SCNN1G SHROOM2 SLC4A11 TPCN1 TPCN2 TRPM4 TRPM5 TRPV3

Gene set: sodium channel activity
Catalysis of facilitated diffusion of a sodium ion (by an energy-independent process) involving passage through a transmembrane aqueous pore or channel without evidence for a carrier-mediated mechanism. (Gene Ontology, GO_0005272)
Link: http://amigo.geneontology.org/amigo/term/GO:0005272
